systemic juvenile rheumatoid arthritis
Homo sapiens, DISEASES (Jensen lab), experiments channel; confidence from 1 to 5

A rheumatoid arthritis that involves an autoimmune disease onset in children under 16 which attacks the healthy cells and tissue of located in joint.

Identifier: DOID:676
Synonyms: juvenile arthritis; JUVENILE ARTHRITIS DUE TO DEFECT IN LACC1; Juvenile-Onset Still's Disease; Juvenile Onset Still Disease; juvenile rheumatoid arthritis; Still's disease
Parent terms: is a rheumatoid arthritis

Genes annotated directly: confidence 1, TIGA (82):
- ACTA2 (actin alpha 2, smooth muscle)
- ACTN1 (actinin alpha 1)
- ADAD1 (adenosine deaminase domain containing 1)
- AHI1 (Abelson helper integration site 1)
- ANKRD55 (ankyrin repeat domain 55)
- BTNL2 (butyrophilin like 2)
- C1QTNF6 (C1q and TNF related 6)
- CCDC116 (coiled-coil domain containing 116)
- CCR1 (C-C motif chemokine receptor 1)
- CCR3 (C-C motif chemokine receptor 3)
- CD27 (CD27 molecule)
- CDC37 (cell division cycle 37, HSP90 cochaperone)
- COG6 (component of oligomeric golgi complex 6)
- COMMD9 (COMM domain containing 9)
- CXCR4 (C-X-C motif chemokine receptor 4)
- ERAP1 (endoplasmic reticulum aminopeptidase 1)
- ERAP2 (endoplasmic reticulum aminopeptidase 2)
- FAS (Fas cell surface death receptor)
- FDX2 (ferredoxin 2)
- FOXP1 (forkhead box P1)
- HIBCH (3-hydroxyisobutyryl-CoA hydrolase)
- HLA-DQA1 (major histocompatibility complex, class II, DQ alpha 1)
- HLA-DQA2 (major histocompatibility complex, class II, DQ alpha 2)
- HLA-DQB2 (major histocompatibility complex, class II, DQ beta 2)
- HLA-DRA (major histocompatibility complex, class II, DR alpha)
- HLA-DRB1 (major histocompatibility complex, class II, DR beta 1)
- HLA-DRB5 (major histocompatibility complex, class II, DR beta 5)
- ICAM1 (intercellular adhesion molecule 1)
- ICAM3 (intercellular adhesion molecule 3)
- ICAM4 (intercellular adhesion molecule 4 (Landsteiner-Wiener blood group))
- ICAM5 (intercellular adhesion molecule 5)
- IL2 (interleukin 2)
- IL21 (interleukin 21)
- IL2RB (interleukin 2 receptor subunit beta)
- IL5 (interleukin 5)
- IL6 (interleukin 6)
- INPP1 (inositol polyphosphate-1-phosphatase)
- IRF1 (interferon regulatory factor 1)
- KCTD17 (potassium channel tetramerization domain containing 17)
- LDLRAD3 (low density lipoprotein receptor class A domain containing 3)
- LIX1 (limb and CNS expressed 1)
- LNPEP (leucyl and cystinyl aminopeptidase)
- LTBR (lymphotoxin beta receptor)
- MAGI3 (membrane associated guanylate kinase, WW and PDZ domain containing 3)
- MFSD6 (major facilitator superfamily domain containing 6)
- MRPL4 (mitochondrial ribosomal protein L4)
- NEMP2 (nuclear envelope integral membrane protein 2)
- PDE4A (phosphodiesterase 4A)
- PHTF1 (putative homeodomain transcription factor 1)
- PLEKHG6 (pleckstrin homology and RhoGEF domain containing G6)
- PPIL2 (peptidylprolyl isomerase like 2)
- PRR5L (proline rich 5 like)
- PTPN22 (protein tyrosine phosphatase non-receptor type 22)
- RAC2 (Rac family small GTPase 2)
- RAD50 (RAD50 double strand break repair protein)
- RAD51B (RAD51 paralog B)
- RAVER1 (ribonucleoprotein, PTB binding 1)
- RIMBP3C (RIMS binding protein 3C)
- RSBN1 (round spermatid basic protein 1)
- RUNX1 (RUNX family transcription factor 1)
- SCNN1A (sodium channel epithelial 1 subunit alpha)
- SDF2L1 (stromal cell derived factor 2 like 1)
- SHE (Src homology 2 domain containing E)
- SLC22A5 (solute carrier family 22 member 5)
- SSTR3 (somatostatin receptor 3)
- STAMBPL1 (STAM binding protein like 1)
- STEAP1B (STEAP family member 1B)
- TAPBPL (TAP binding protein like)
- TDRD10 (tudor domain containing 10)
- TMEM191C (transmembrane protein 191C)
- TMPRSS6 (transmembrane serine protease 6)
- TNFRSF1A (TNF receptor superfamily member 1A)
- TNFSF11 (TNF superfamily member 11)
- TOMM7 (translocase of outer mitochondrial membrane 7)
- TRAF6 (TNF receptor associated factor 6)
- TSBP1 (testis expressed basic protein 1)
- TYK2 (tyrosine kinase 2)
- UBE2L3 (ubiquitin conjugating enzyme E2 L3)
- VAMP1 (vesicle associated membrane protein 1)
- YDJC (YdjC chitooligosaccharide deacetylase homolog)
- ZFP36L1 (ZFP36 like 1 zinc finger CCCH-type)
- ZGLP1 (zinc finger GATA like protein 1)

Genes annotated directly: confidence 2, TIGA (17):
IL15RA, UBAP2L, IL2RA, IL6R, CEP76, HAX1, ATP8B2, PTPN2, PSMG2, AQP10, STAT1, SH2B3, RBM17, STAT4, PFKFB3, ATXN2, PHETA1
